Organism: Bos taurus
Source: Gene Ontology annotations
Aspect: cellular component
Evidence codes: IEA electronic annotation

Genes annotated directly (1):
- ADGRG1 (adhesion G protein-coupled receptor G1): located in, IEA

GO term: glial limiting end-foot
Terminal process of astrocyte that extends to the surface of the central nervous system. Together, glial limiting end-feet form the glial limiting membrane or glia limitans.
Identifier: GO:0097451
Synonyms: glial limiting endfoot
Parent terms: is a astrocyte end-foot
